Organism: Rattus norvegicus
Source: Alliance of Genome Resources disease annotations
Evidence codes: IEA electronic annotation

Associated genes (2):
- Il18 (interleukin 18): marker via orthology, IEA based on IL18 (Hsa)
- Hdac3 (histone deacetylase 3): marker via orthology, IEA based on HDAC3 (Hsa)

Further genes annotated to more specific terms (2):
Abcb4, Atp8b1

Disease: intrahepatic cholestasis of pregnancy
An intrahepatic cholestasis characterized by reversible cholestasis typically occurring in the second or third trimester of pregnancy, elevated serum aminotransferases and bile acid level and resolution of symptoms by 2 to 3 weeks after delivery.
Identifier: DOID:0070227
Synonyms: cholestasis of pregnancy; familial intrahepatic cholestasis of pregnancy; familial recurrent intrahepatic cholestasis of pregnancy; gravidic intrahepatic cholestasis; ICP; obstetric cholestasis
Parent terms: is a intrahepatic cholestasis; is a Pregnancy Complications
Child terms with annotated genes: intrahepatic cholestasis of pregnancy 1 (1); intrahepatic cholestasis of pregnancy 3 (1)
